cad (caudal)
Drosophila melanogaster, UniBind robust binding sites

Method: ChIP-seq peaks with a well-placed motif match, within 500 bases of a transcription start site

Genes with a site, most supported first (197):
dpp, Pgk, daw, lncRNA:CR45363, Elba1, tkv, CR14033, lncRNA:CR44744, Nin, slam, CG4382, CG43725, lncRNA:CR45725, prd, asRNA:CR44592, CG16813, CG16815, snRNA:U5:34A, snRNA:U2:34ABc, lncRNA:CR44853, CycE, asRNA:CR44866, CG5888, dac, ScpX,
CG17597, Polr1D, sky, CG31612, INE-1{}5424, HB{}5494, Rt1b{}3597, Doc2{}3767, rooA{}3773, CG1344, CG2915, CG12769, tRNA:Met-CAT-1-1, tRNA:Arg-TCT-1-1, Nadk1a, Trpm, hopper2{}5697, Khc-73, tRNA:Leu-AAG-1-3, APC10, CG4866, stau, CG11018, mir-3, mir-309,
mir-286, lncRNA:CR44504, FBtr0304195_df_nrg, FBtr0304224_df_nrg, FBtr0472704_df_nrg, FBtr0472751_df_nrg, opus{}861, CG8929, CG13427, HnRNP-K, CG9344, Rtf1, lncRNA:CR44759, babos, retn, lncRNA:CR43151, miple1, CG13917, CG12104, CG18170, CG33791, CG8960, Svil, CG2162, Tirant{}917,
CG12016, Dpm2, dib, mas, CG1273, lncRNA:CR45440, Rac2, Gug, nwk, UGP, path, SNCF, CG14111, CG43184, btl, mnd, sstn, Plp, gdl, Z600, gdl-ORF39, Pgm1, CG7271, term, Doc{}1041,
lncRNA:CR45940, fz2, lncRNA:CR44676, Cr1a{}1057, fbl, CG5498, Pdss2, Ac78C, Ten-m, lncRNA:CR45962, INE-1{}3847, lncRNA:CR45588, Orco, lncRNA:CR44927, Ama, lncRNA:CR45593, lncRNA:CR45900, ftz, lncRNA:CR44931, Antp, lncRNA:CR44933, H{}1735, tRNA:Val-CAC-2-4, Helena{}1246, HB{}1831,
tRNA:Asn-GTT-1-10, jockey{}1268, lncRNA:CR43130, aqz, pyd, CG16779, CG8312, Calr, sisRNA:CR46357, CAH7, CG12420, Tsp86D, SelR, lncRNA:CR46351, Task6, kmr, red, Dnaaf5, Ubx, lncRNA:bxd, abd-A, lncRNA:iab8, lncRNA:CR43617, lncRNA:CR46267, kuk,
CREG, CG14322, Mekk1, tRNA:Val-CAC-2-6, SNF4Agamma, pre-mod(mdg4)-AA, pre-mod(mdg4)-O, pre-mod(mdg4)-N, mir-998, FBtr0304322_df_nrg, FBtr0472814_df_nrg, Rox8, lili, CG34150, jigr1, E(spl)mbeta-HLH, Ald1, Apc, spg, Dr, Sry-alpha, lncRNA:CR46113, tll, lncRNA:CR46220, bnk,
HB{}1605, CG11382, prage, ph-p, D2hgdh, roo{}25, mir-4962, FBtr0309621_df_nrg, FBtr0309622_df_nrg, CG2930, Atx-1, nullo, transib2{}4596, CAH3, lncRNA:CR44016, Sp1, Smr, asRNA:CR45623, NetA, B-H2, hydra, CG1324
